Organism: Macaca mulatta
Source: Gene Ontology annotations
Aspect: biological process
Evidence codes: IEA electronic annotation

Genes annotated directly (1):
- CLDN3 (claudin 3): involved in, IEA

GO term: establishment of endothelial blood-brain barrier
Establishment of the endothelial barrier between the blood and the brain. The endothelial cells in the brain capillaries are packed tightly together preventing the passage of most molecules from the blood into the brain. Only lipid soluble molecules or those that are actively transported can pass through the blood-brain barrier.
Identifier: GO:0014045
Synonyms: establishment of endothelial BBB; establishment of endothelial blood/brain barrier
Parent terms: is a establishment of blood-brain barrier; is a establishment of endothelial barrier
